Gene set: protein-losing enteropathy
Species: Homo sapiens
Database: Enrichr library Jensen DISEASES
Set type: genes associated with a disease
Resource: http://diseases.jensenlab.org/

Genes (10):
- ALB (albumin)
- ALG6 (ALG6 alpha-1,3-glucosyltransferase)
- ALG8 (ALG8 alpha-1,3-glucosyltransferase)
- ANTXR2 (ANTXR cell adhesion molecule 2)
- BMPR1A (bone morphogenetic protein receptor type 1A)
- COG7 (component of oligomeric golgi complex 7)
- MPI (mannose phosphate isomerase)
- PLVAP (plasmalemma vesicle associated protein)
- SERPINA1 (serpin family A member 1)
- TF (transferrin)
